# box H/ACA snoRNA binding (GO:0034513)

Organism: Homo sapiens
Source: miEAA, GO Annotations indirect mature

microRNAs (10):
hsa-miR-124-3p hsa-miR-151a-5p hsa-miR-155-5p hsa-miR-16-5p hsa-miR-218-5p hsa-miR-25-3p hsa-miR-26b-5p hsa-miR-324-3p hsa-miR-330-5p hsa-miR-935
